# Moderate mental retardation (I.Q. 35-49)

Organism: Homo sapiens
Source: Enrichr library DisGeNET
Set type: genes associated with a disease
Resource: https://www.disgenet.org

Genes (57):
INPP5E, HPRT1, FMR1, ZNF711, HYCC1, BDH1, TMEM70, FGFR2, ALX4, TCF20, CYB5R3, PPM1B, PDE4D, HUWE1, AP1S2, ARID1B, RUNX1T1, TMEM67, TWIST1, IL1RAPL1, RBMX, AFF2, ZIC1, ZEB2, KCNJ10,
PREPL, CDH11, RPGRIP1L, MED13L, DMXL2, COQ8A, GTF2E2, EBP, AKT1, KCNQ2, ANKRD11, CUL4B, SLC3A1, MECP2, CAMKMT, DLD, SMOC1, ENTPD1, MAN1B1, ANK3, TUBB3, CDK5RAP2, CASK, CPAP, PTDSS1,
TFRC, RTTN, EGF, SHANK3, CC2D2A, TCF4, CNNM2
